mRNA 3'-UTR binding (GO:0003730)
Mus musculus, miEAA, GO Annotations mature

microRNAs (17):
- mmu-miR-106b-5p
- mmu-miR-140-5p
- mmu-miR-152-3p
- mmu-miR-155-5p
- mmu-miR-195a-5p
- mmu-miR-290b-5p
- mmu-miR-29a-3p
- mmu-miR-29b-3p
- mmu-miR-31-5p
- mmu-miR-350-3p
- mmu-miR-466g
- mmu-miR-487b-3p
- mmu-miR-499-5p
- mmu-miR-505-5p
- mmu-miR-674-5p
- mmu-miR-687
- mmu-miR-93-5p
